Disease: neuronopathy, distal hereditary motor, type 5A
Species: Homo sapiens
Database: GenCC gene-disease validity submissions
Identifier: MONDO:0015353

Genes (3):
- BSCL2 (BSCL2 lipid droplet biogenesis associated, seipin): supportive (autosomal dominant, Orphanet) PMID:14981520
- GARS1 (glycyl-tRNA synthetase 1): definitive (autosomal dominant, Illumina) PMID:12690580 PMID:16982418; strong (autosomal dominant, Labcorp Genetics (formerly Invitae)) PMID:8872480 PMID:9879677; definitive (autosomal dominant, Laboratory for Molecular Medicine); supportive (autosomal dominant, Orphanet) PMID:12690580 PMID:20301420
- REEP1 (receptor accessory protein 1): supportive (autosomal dominant, Orphanet) PMID:22703882
